Phenotype: Hypoplastic sacral vertebrae
Species: Homo sapiens
Database: Human Phenotype Ontology gene annotations
Identifier: HP:0008475
Parent terms: is a Hypoplastic sacrum; is a Vertebral hypoplasia

Genes with this phenotype in their diseases (1):
- RPS19 (ribosomal protein S19): Diamond-Blackfan anemia 1 (OMIM:105650)
